GO term: COPI-coated vesicle membrane
Species: Xenopus laevis
Database: Gene Ontology annotations
Description: The lipid bilayer surrounding a COPI-coated vesicle.
Identifier: GO:0030663
Synonyms: COPI coated vesicle membrane
Parent terms: is a Golgi-associated vesicle membrane; is a coated vesicle membrane; part of COPI-coated vesicle
Child terms with annotated genes: COPI vesicle coat (10)
Aspect: cellular component
Evidence codes: IEA electronic annotation; ISS sequence or structural similarity

Genes annotated directly (2):
- kdelr3.L (KDEL endoplasmic reticulum protein retention receptor 3 L homeolog): colocalizes with, ISS | located in, IEA
- kdelr2.L (KDEL endoplasmic reticulum protein retention receptor 2 L homeolog): colocalizes with, ISS | located in, IEA

Genes annotated directly: located in, IEA (20):
copg1.S, kdelr1.L, copb1.S, copz1.S, tmed7.S, kdelr1.S, arcn1.L, kdelr3.S, pafah1b1.S, cope.L, copb1.L, copa.L, copa.S, copg2.S, cope.S, copb2.S, copg1.L, copz1.L, copb2.L, tmed7.L
